# Elevated circulating dimethyl sterol concentration

Organism: Homo sapiens
Source: Human Phenotype Ontology gene annotations

The concentration of dimethylsterols in the blood circulation is above the upper limit of normal.

Genes with this phenotype in their diseases (1):
- MSMO1 (methylsterol monooxygenase 1): microcephaly-congenital cataract-psoriasiform dermatitis syndrome (OMIM:616834, 1/1)

Identifier: HP:6000754
Parent terms: is a Abnormal circulating lipid concentration
